nicotinate transport
Schizosaccharomyces pombe, Gene Ontology annotations

The directed movement of a nicotinateacetate into, out of or within a cell, or between cells, by means of some agent such as a transporter or pore.

Identifier: GO:2001142
Parent terms: is a monocarboxylic acid transport; is a nitrogen compound transport
Aspect: biological process
Evidence codes: IEA electronic annotation

Genes annotated directly: involved in, IEA (4):
- SPOM_SPAC1039.04 (carboxylic acid transmembrane transporter)
- SPOM_SPAC11D3.18C (carboxylic acid transmembrane transporter)
- SPOM_SPBC1683.12 (nicotinic acid plasma membrane transporter)
- tna1 (nicotinic acid plasma membrane transporter)
